Organism: Danio rerio
Source: FishEnrichr library GO Biological Process GeneRIF Predicted zscore
Set type: genes predicted for the term from their co-expression with genes already linked to it

Genes (88):
zfpm1, ca15b, irag2, pak4, blvrb, grna, brca2, tgfb1b, micall2b, selp, kif11, mylipa, mpx, flna, ncapd2, pik3c2b, lmo7b, caprin2, mid1ip1l, fli1rs, runx1, cybb, casp8, ptpn6, cxcr4b,
jmjd6, lyn, plk1, poc1b, ambra1b, ccnb2, pitpnaa, fgf23, myb, uhrf1, itpr3, tlr5a, bmp15, slc7a3a, bmp16, cap1, dtl, tal1, hspa5, inpp5d, slc25a25a, heatr1, top2a, sass6, lmo2,
arl6ip1, scinlb, cebp1, dnmt1, tlr5b, irf6, bmb, ctsba, gfi1b, mical2b, chd8, wasb, fkrp, llgl1, buc, pth1a, anln, rac2, slc16a3b, urb2, m6pr, mmp25b, nsmaf, hmmr, fli1,
il1b, ahctf1, cnp, med12, micall2a, tnfb, fam53b, havcr1, ninl, jak2a, myh9a, cebpa, snx5

Gene set: negative regulation of hematopoietic stem cell differentiation (GO:1902037)
